Pathologic fracture
Homo sapiens, Enrichr library PheWeb 2019

Set type: genes mapped to variants associated with a trait
Resource: http://pheweb.sph.umich.edu/

Genes (17):
ACTL7B AGPAT4 ARL5C CACNA2D1 DEFB136 DMXL2 EPHA6 GPC5 KIAA0753 KLF6 LIPA MAGI3 PLXDC1 RABL2A RAP2B SCG3 SEMA3E
